Organism: Mus musculus
Source: Alliance of Genome Resources curated wild-type expression (part 2 of 2)
Aspect: anatomical structure

Genes expressed here, continued:
- Gdpd1: (TS23, RNA in situ) PMID:21267068
- Bnc2: (TS27, knock-in reporter) PMID:26923665
- Cacna1d: (TS23, RNA in situ) PMID:21267068
- Tmem132a: (TS23, RNA in situ) PMID:21267068
- Rnasek: (TS23, RNA in situ) PMID:21267068
- Nrsn1: (TS23, RNA in situ) PMID:21267068
- Eya2: (TS20, RNA in situ) PMID:9006082; (TS20, knock-in reporter) PMID:33715274
- Mup5: (TS23, RNA in situ) PMID:21267068
- Acot7 (acyl-CoA thioesterase 7): (TS23, RNA in situ) PMID:21267068
- Ncam1: (TS23, RNA in situ) PMID:21267068
- Rnf180: (TS23, RNA in situ) PMID:21267068
- Ppme1: (TS23, RNA in situ) PMID:21267068
- Rgs11: (TS23, RNA in situ) PMID:21267068
- Tspyl4: (TS23, RNA in situ) PMID:21267068
- Rab6a (RAB6A, member RAS oncogene family): (TS23, RNA in situ) PMID:21267068
- Mab21l1: (TS23, RNA in situ) PMID:21267068
- Zmiz2: (TS23, RNA in situ) PMID:21267068
- Pou4f2: (TS20, immunohistochemistry) PMID:24709358
- Pithd1: (TS23, RNA in situ) PMID:21267068
- Syt13: (TS23, RNA in situ) PMID:21267068
- Mpp3: (TS23, RNA in situ) PMID:21267068
- Pak1: (TS23, RNA in situ) PMID:21267068
- Vwa5b2: (TS23, RNA in situ) PMID:21267068
- Foxg1: (TS23, RNA in situ) PMID:21267068; (TS20, RNA in situ) PMID:29139542
- Dnajc6: (TS23, RNA in situ) PMID:21267068
- Zeb1: (TS22, immunohistochemistry) PMID:14643678
- Ptprs: (TS23, RNA in situ) PMID:21267068
- Six2: (TS23, RNA in situ) PMID:21267068
- Ackr1: (TS23, RNA in situ) PMID:21267068
- Atp13a2 (ATPase type 13A2): (TS23, RNA in situ) PMID:21267068
- Serinc1: (TS23, RNA in situ) PMID:21267068
- Zfat: (TS23, RNA in situ) PMID:21267068
- Cck: (TS25, RNA in situ) PMID:18462884
- Cbarp: (TS23, RNA in situ) PMID:21267068
- Tlx1: (TS21, RNA in situ) PMID:7908826; (TS21, RNA in situ) PMID:7747804
- Ntmt2: (TS20, RNA in situ) PMID:39349721
- Actr1a: (TS23, RNA in situ) PMID:21267068
- Epb41l4a: (TS23, RNA in situ) PMID:21267068
- Myo5b: (TS23, RNA in situ) PMID:21267068
- Tfip11: (TS23, RNA in situ) PMID:21267068
- Ngly1: (TS23, RNA in situ) PMID:21267068
- Dhx9: (TS23, RNA in situ) PMID:21267068
- Tmod1: (TS20, RNA in situ) PMID:7851652
- Kidins220: (TS23, RNA in situ) PMID:21267068
- Ppip5k2: (TS23, RNA in situ) PMID:21267068
- Zfp60: (TS23, RNA in situ) PMID:21267068
- AU040320: (TS23, RNA in situ) PMID:21267068
- Gripap1: (TS23, RNA in situ) PMID:21267068
- Arhgdig: (TS23, RNA in situ) PMID:21267068
- Shh: (TS24, RNA in situ) PMID:7589793; (TS22, RNA in situ) PMID:7589793; 1 more
- Rtl6: (TS23, RNA in situ) PMID:21267068
- Gria4: (TS23, RNA in situ) PMID:21267068
- Kbtbd4: (TS23, RNA in situ) PMID:21267068
- Rps6kl1: (TS23, RNA in situ) PMID:21267068
- Jup: (TS23, RNA in situ) PMID:21267068
- Spry4: (TS23, RNA in situ) PMID:21267068
- Sptan1: (TS23, RNA in situ) PMID:21267068
- Pi16: (TS23, RNA in situ) PMID:21267068
- Abr: (TS23, RNA in situ) PMID:21267068
- Snrpn: (TS23, RNA in situ) PMID:21267068
- Map2k4: (TS23, RNA in situ) PMID:21267068
- Cd200r2: (TS23, RNA in situ) PMID:21267068
- Snurf: (TS23, RNA in situ) PMID:21267068
- Prrc2b: (TS23, RNA in situ) PMID:21267068
- Ppp2r2b: (TS23, RNA in situ) PMID:21267068
- Tmem50b: (TS23, RNA in situ) PMID:21267068
- Phf14: (TS23, RNA in situ) PMID:21267068
- Tbpl1: (TS23, RNA in situ) PMID:21267068
- Hmg20a: (TS23, RNA in situ) PMID:21267068
- Scn3b: (TS23, RNA in situ) PMID:21267068
- Lpar1: (TS21, RNA in situ) PMID:12401212
- Gpr37: (TS23, RNA in situ) PMID:21267068
- Herc1: (TS23, RNA in situ) PMID:21267068
- Nyap1 (neuronal tyrosine-phosphorylated phosphoinositide 3-kinase adaptor 1): (TS23, RNA in situ) PMID:21267068
- Zcchc18: (TS23, RNA in situ) PMID:21267068
- Nicn1: (TS23, RNA in situ) PMID:21267068
- Zfyve27: (TS23, RNA in situ) PMID:21267068
- Zdhhc2: (TS23, RNA in situ) PMID:21267068
- Ppp1r21: (TS23, RNA in situ) PMID:21267068
- Scrt2: (TS23, RNA in situ) PMID:21267068
- Tubb3: (TS20, immunohistochemistry) PMID:25778822; (TS20, immunohistochemistry) PMID:19602392; 4 more
- Mllt11: (TS23, RNA in situ) PMID:21267068
- Zfp536: (TS23, RNA in situ) PMID:21267068
- Tmem14c: (TS23, RNA in situ) PMID:21267068
- Cdk14 (cyclin dependent kinase 14): (TS22, RNA in situ) PMID:9547506; (TS23, RNA in situ) PMID:21267068
- Fjx1: (TS22, RNA in situ) PMID:16145673
- Slc45a3: (TS23, RNA in situ) PMID:21267068
- Atp2b2: (TS23, RNA in situ) PMID:21267068
- Bmerb1: (TS23, RNA in situ) PMID:21267068
- Ttc4: (TS23, RNA in situ) PMID:21267068
- Os9: (TS23, RNA in situ) PMID:21267068
- Cacna1e: (TS23, RNA in situ) PMID:21267068
- Enox1: (TS23, RNA in situ) PMID:21267068
- Spred3: (TS23, RNA in situ) PMID:21267068
- Mpl: (TS26, immunohistochemistry) PMID:20667107; (TS27, immunohistochemistry) PMID:20667107; 1 more
- Pla2g5: (TS23, RNA in situ) PMID:21267068
- Slc2a12: (TS23, RNA in situ) PMID:21267068
- Unc13a: (TS23, RNA in situ) PMID:21267068
- B230354K17Rik (RIKEN cDNA B230354K17 gene): (TS23, RNA in situ) PMID:21267068
- Cadps: (TS23, RNA in situ) PMID:21267068
- Thsd7b: (TS21, RNA in situ) PMID:16139508
- Ctnna2: (TS23, RNA in situ) PMID:21267068
- Myo5a: (TS23, RNA in situ) PMID:21267068
- Smdt1: (TS23, RNA in situ) PMID:21267068
- Dync1i2: (TS23, RNA in situ) PMID:21267068
- Rgma: (TS23, RNA in situ) PMID:21267068
- Sorbs1: (TS23, RNA in situ) PMID:21267068
- Nrg1: (TS23, RNA in situ) PMID:21267068
- Csn1s2a: (TS23, RNA in situ) PMID:21267068
- Fsd1: (TS23, RNA in situ) PMID:21267068
- Stx16: (TS23, RNA in situ) PMID:21267068
- Dner: (TS23, RNA in situ) PMID:21267068
- Get3: (TS23, RNA in situ) PMID:21267068
- Ndfip1 (Nedd4 family interacting protein 1): (TS23, RNA in situ) PMID:21267068
- Asic3: (TS23, RNA in situ) PMID:21267068
- Msc: (TS21, RNA in situ) PMID:15253936
- Ap3s2: (TS23, RNA in situ) PMID:21267068
- Sox9: (TS24, immunohistochemistry) PMID:19427409
- Fgf12: (TS22, RNA in situ) PMID:16123981
- Reep2: (TS23, RNA in situ) PMID:21267068
- Plppr3: (TS23, RNA in situ) PMID:21267068
- Hdac10: (TS23, RNA in situ) PMID:21267068
- Cdc7: (TS23, RNA in situ) PMID:21267068
- Sanbr: (TS23, RNA in situ) PMID:21267068
- Syn1: (TS23, RNA in situ) PMID:21267068
- Tmtc2: (TS23, RNA in situ) PMID:21267068
- Amz2: (TS23, RNA in situ) PMID:21267068
- Chga: (TS23, RNA in situ) PMID:21267068
- Pnma2: (TS23, RNA in situ) PMID:21267068
- Crocc2: (TS23, RNA in situ) PMID:21267068
- Clcn2: (TS23, RNA in situ) PMID:21267068
- Vti1a: (TS22, immunohistochemistry) PMID:21262811; (TS26, RT-PCR) PMID:21262811; 2 more
- Scrn1: (TS23, RNA in situ) PMID:21267068
- Madd: (TS23, RNA in situ) PMID:21267068
- Rnf150: (TS23, RNA in situ) PMID:21267068
- Syngr3: (TS23, RNA in situ) PMID:21267068
- 9330159H11Rik: (TS23, RNA in situ) PMID:21267068
- Lcor: (TS23, RNA in situ) PMID:21267068
- Chd7: (TS24, RNA in situ) PMID:16207732; (TS20, RNA in situ) PMID:16207732; 4 more
- Ccdc184: (TS23, RNA in situ) PMID:21267068
- Gm5577: (TS23, RNA in situ) PMID:21267068
- Tubb6 (tubulin, beta 6 class V): (TS23, RNA in situ) PMID:21267068
- Spire2: (TS23, RNA in situ) PMID:21267068
- Lrrc8d: (TS23, RNA in situ) PMID:21267068
- Rimkla: (TS23, RNA in situ) PMID:21267068
- Nceh1: (TS23, RNA in situ) PMID:21267068
- Ccer1: (TS23, RNA in situ) PMID:21267068
- Pde10a: (TS23, RNA in situ) PMID:21267068
- Gnaz: (TS23, RNA in situ) PMID:21267068
- Dock10: (TS23, RNA in situ) PMID:21267068
- Nudt11 (nudix hydrolase 11): (TS23, RNA in situ) PMID:21267068
- Bex2: (TS23, RNA in situ) PMID:21267068
- Scn8a: (TS23, RNA in situ) PMID:21267068
- Ppp2r1a (protein phosphatase 2, regulatory subunit A, alpha): (TS23, RNA in situ) PMID:21267068
- Rundc3a: (TS23, RNA in situ) PMID:21267068
- Fbxo2: (TS23, RNA in situ) PMID:21267068
- Rtn4rl1: (TS21, RNA in situ) PMID:14664809
- Otx1: (TS23, RNA in situ) PMID:21267068
- BC061237 (cDNA sequence BC061237): (TS23, RNA in situ) PMID:21267068
- Pvalb: (TS23, RNA in situ) PMID:21267068
- P2rx3: (TS23, RNA in situ) PMID:21267068; (TS22, immunohistochemistry) PMID:12351197
- Stx12: (TS23, RNA in situ) PMID:21267068
- Kbtbd11: (TS23, RNA in situ) PMID:21267068
- Gstm5: (TS23, RNA in situ) PMID:21267068
- Kctd8: (TS23, RNA in situ) PMID:21267068
- Narf (nuclear prelamin A recognition factor): (TS23, RNA in situ) PMID:21267068
- Ranbp2: (TS23, RNA in situ) PMID:21267068
- Zfr: (TS23, RNA in situ) PMID:21267068
- Pcdhb3: (TS23, RNA in situ) PMID:21267068
- Mdga1: (TS23, RNA in situ) PMID:21267068
- Svop: (TS23, RNA in situ) PMID:21267068
- Gapvd1: (TS23, RNA in situ) PMID:21267068
- Snap91: (TS23, RNA in situ) PMID:21267068
- Wdr47: (TS23, RNA in situ) PMID:21267068
- Btd (biotinidase): (TS20, immunohistochemistry) PMID:16107307
- Dubr: (TS23, RNA in situ) PMID:21267068
- Atp1b1: (TS23, RNA in situ) PMID:21267068
- Cyfip2: (TS23, RNA in situ) PMID:21267068
- Sostdc1: (TS23, RNA in situ) PMID:21267068
- Aimp1: (TS21, RNA in situ) PMID:11232242
- Arhgap39: (TS23, RNA in situ) PMID:21267068
- Mindy2: (TS23, RNA in situ) PMID:21267068
- Spns2: (TS23, RNA in situ) PMID:21267068
- Prdm15: (TS23, RNA in situ) PMID:21267068
- Ftsj3: (TS23, RNA in situ) PMID:21267068
- Slitrk3: (TS23, RNA in situ) PMID:21267068
- Carns1: (TS23, RNA in situ) PMID:21267068
- Slc12a7: (TS23, RNA in situ) PMID:21267068
- Slc25a27: (TS23, RNA in situ) PMID:21267068
- Shc4: (TS22, immunohistochemistry) PMID:21117147
- Slc9a9 (solute carrier family 9 (sodium/hydrogen exchanger), member 9): (TS20, RNA in situ) PMID:14569117; (TS23, RNA in situ) PMID:21267068
- Gdap1l1: (TS23, RNA in situ) PMID:21267068
- Rnf208: (TS23, RNA in situ) PMID:21267068
- 1700025G04Rik: (TS23, RNA in situ) PMID:21267068
- Synpr: (TS23, RNA in situ) PMID:21267068
- Lrfn5: (TS23, RNA in situ) PMID:21267068
- Snhg11: (TS23, RNA in situ) PMID:21267068
- Trappc6b: (TS23, RNA in situ) PMID:21267068
- Cd59a: (TS23, RNA in situ) PMID:21267068
- Ilf2: (TS23, RNA in situ) PMID:21267068
- Mapk8ip2: (TS23, RNA in situ) PMID:21267068
- Pgk1: (TS23, RNA in situ) PMID:21267068
- Smyd2: (TS23, RNA in situ) PMID:21267068
- Dpysl3: (TS23, RNA in situ) PMID:21267068
- Lypd1: (TS23, RNA in situ) PMID:21267068
- Frmd5: (TS23, RNA in situ) PMID:21267068
- Prkg1: (TS23, RNA in situ) PMID:21267068
- Gng3: (TS23, RNA in situ) PMID:21267068
- Xkr6: (TS23, RNA in situ) PMID:21267068
- Atp8a2: (TS23, RNA in situ) PMID:21267068
- B4galt6: (TS23, RNA in situ) PMID:21267068
- Gigyf1: (TS23, RNA in situ) PMID:21267068
- Spaar: (TS23, RNA in situ) PMID:21267068
- Usp32: (TS23, RNA in situ) PMID:21267068
- Sema4g: (TS23, RNA in situ) PMID:21267068; (TS22, RNA in situ) PMID:10495281
- Atcay: (TS23, RNA in situ) PMID:21267068
- Cdkn2a: (TS23, RNA in situ) PMID:21267068
- Slc8a1: (TS23, RNA in situ) PMID:21267068
- Spag9: (TS23, RNA in situ) PMID:21267068
- Nsg1: (TS23, RNA in situ) PMID:21267068
- Cacnb3: (TS23, RNA in situ) PMID:21267068
- Rgs4: (TS22, RNA in situ) PMID:14627646; (TS23, RNA in situ) PMID:21267068
- Ap3b2 (adaptor-related protein complex 3, beta 2 subunit): (TS23, RNA in situ) PMID:21267068
- Htr3a: (TS21, RNA in situ) PMID:15253936
- Slc17a5 (solute carrier family 17 (anion/sugar transporter), member 5): (TS21, immunohistochemistry) PMID:16023578
- Dgka: (TS23, RNA in situ) PMID:21267068
- Dmxl2: (TS23, RNA in situ) PMID:21267068
- Ubash3b: (TS23, RNA in situ) PMID:21267068
- Hspa4l: (TS23, RNA in situ) PMID:21267068
- Abhd17c: (TS23, RNA in situ) PMID:21267068
- Bglap3 (bone gamma-carboxyglutamate protein 3): (TS23, RNA in situ) PMID:21267068
- Tcta: (TS23, RNA in situ) PMID:21267068
- Cacna1h (calcium channel, voltage-dependent, T type, alpha 1H subunit): (TS23, RNA in situ) PMID:21267068
- 5830411J07Rik: (TS23, RNA in situ) PMID:21267068
- Zfp2: (TS23, RNA in situ) PMID:21267068
- Lrrtm3 (leucine rich repeat transmembrane neuronal 3): (TS23, RNA in situ) PMID:21267068
- Pcdhb4: (TS23, RNA in situ) PMID:21267068
- Zbed6: (TS23, RNA in situ) PMID:21267068
- Iah1: (TS23, RNA in situ) PMID:21267068
- Slc6a1: (TS23, RNA in situ) PMID:21267068
- Pwwp3a: (TS23, RNA in situ) PMID:21267068
- Zfp57: (TS23, RNA in situ) PMID:21267068
- Aak1: (TS23, RNA in situ) PMID:21267068
- Agpat5: (TS23, RNA in situ) PMID:21267068
- Lancl2: (TS23, RNA in situ) PMID:21267068
- Pxt1: (TS23, RNA in situ) PMID:21267068
- Trappc14: (TS23, RNA in situ) PMID:21267068
- Bltp2 (bridge-like lipid transfer protein family member 2): (TS23, RNA in situ) PMID:21267068
- Mgst3: (TS23, RNA in situ) PMID:21267068
- Fgd3: (TS23, RNA in situ) PMID:21267068
- Onecut1: (TS23, RNA in situ) PMID:21267068
- B4gat1: (TS23, RNA in situ) PMID:21267068
- Phf6: (TS23, RNA in situ) PMID:21267068
- Malt1: (TS23, RNA in situ) PMID:21267068
- Jph4: (TS23, RNA in situ) PMID:21267068
- Hecw1: (TS23, RNA in situ) PMID:21267068
- Get1: (TS23, RNA in situ) PMID:21267068
- Slc6a15: (TS23, RNA in situ) PMID:21267068
- Akr1b8: (TS23, RNA in situ) PMID:21267068
- Bkgd: (TS23, RNA in situ) PMID:21267068
- Akt3: (TS23, RNA in situ) PMID:21267068
- Camk2b: (TS23, RNA in situ) PMID:21267068
- Smim14: (TS23, RNA in situ) PMID:21267068
- Slc4a3: (TS23, RNA in situ) PMID:21267068
- Mkrn3: (TS23, RNA in situ) PMID:21267068
- Rmp64 (ribonuclease MRP subunit p64): (TS23, RNA in situ) PMID:21267068
- Leng9: (TS23, RNA in situ) PMID:21267068
- Pdpk1: (TS21, RNA in situ) PMID:12711546; (TS23, RNA in situ) PMID:21267068
- Ifi44l: (TS23, RNA in situ) PMID:21267068
- Spock1: (TS23, RNA in situ) PMID:21267068
- 4732414G09Rik: (TS23, RNA in situ) PMID:21267068
- Mien1: (TS23, RNA in situ) PMID:21267068
- Runx1: (TS21, RNA in situ) PMID:7647375; (TS23, RNA in situ) PMID:21267068; 1 more
- Tbc1d8: (TS23, RNA in situ) PMID:21267068
- Chst8: (TS23, RNA in situ) PMID:21267068
- Sarm1: (TS23, RNA in situ) PMID:21267068
- Rab39b: (TS23, RNA in situ) PMID:21267068
- Apbb1: (TS23, RNA in situ) PMID:21267068
- Neurod1: (TS23, RNA in situ) PMID:21267068; (TS21, RNA in situ) PMID:15253936
- Reep1: (TS23, RNA in situ) PMID:21267068
- 9330169B04Rik: (TS23, RNA in situ) PMID:21267068
- Ngfr: (TS23, RNA in situ) PMID:21267068
- Zfp462: (TS23, RNA in situ) PMID:21267068
- Zfp647 (zinc finger protein 647): (TS23, RNA in situ) PMID:21267068
- Herc2: (TS23, RNA in situ) PMID:21267068
- Ywhah: (TS23, RNA in situ) PMID:21267068
- Gprin1: (TS21, RNA in situ) PMID:18729205; (TS23, RNA in situ) PMID:18729205; 1 more
- Iqsec1: (TS23, RNA in situ) PMID:21267068
- Echdc2: (TS23, RNA in situ) PMID:21267068
- Ldlrad3 (low density lipoprotein receptor class A domain containing 3): (TS23, RNA in situ) PMID:21267068
- Inpp4a: (TS23, RNA in situ) PMID:21267068
- Fastkd5: (TS23, RNA in situ) PMID:21267068
- Stx7: (TS23, RNA in situ) PMID:21267068
- Dalrd3: (TS23, RNA in situ) PMID:21267068
- Ppp1r1a: (TS23, RNA in situ) PMID:21267068
- Syt5: (TS23, RNA in situ) PMID:21267068
- Cplx1: (TS23, RNA in situ) PMID:21267068
- Ubr3: (TS23, RNA in situ) PMID:21267068
- Pcmtd1: (TS23, RNA in situ) PMID:21267068
- Apc: (TS23, RNA in situ) PMID:21267068
- Ephb3: (TS23, RNA in situ) PMID:21267068
- Polr1d: (TS23, RNA in situ) PMID:21267068
- Zfp664: (TS23, RNA in situ) PMID:21267068
- Dstn: (TS23, RNA in situ) PMID:21267068
- B4galnt1: (TS23, RNA in situ) PMID:21267068
- Barx2: (TS23, RNA in situ) PMID:21267068
- Palm3: (TS23, RNA in situ) PMID:21267068
- Nefm: (TS21, immunohistochemistry) PMID:15084464; (TS21, immunohistochemistry) PMID:8951055; 2 more
- Nrn1: (TS23, RNA in situ) PMID:21267068
- Tle1: (TS23, RNA in situ) PMID:21267068
- C130070B15Rik: (TS23, RNA in situ) PMID:21267068
- 4930503B20Rik: (TS23, RNA in situ) PMID:21267068
- Abhd2: (TS23, RNA in situ) PMID:21267068
- Tmem45b (transmembrane protein 45b): (TS23, RNA in situ) PMID:21267068
- Acsl6: (TS23, RNA in situ) PMID:21267068
- Pafah1b1: (TS23, RNA in situ) PMID:21267068
- Tspan13: (TS23, RNA in situ) PMID:21267068
- Pcdh11x (protocadherin 11 X-linked): (TS23, RNA in situ) PMID:21267068
- Gpr85 (G protein-coupled receptor 85): (TS23, RNA in situ) PMID:21267068
- Jak2: (TS23, RNA in situ) PMID:21267068
- Crmp1: (TS23, RNA in situ) PMID:21267068
- Adar: (TS23, RNA in situ) PMID:21267068
- Prkcq: (TS23, RNA in situ) PMID:21267068
- Isl2: (TS23, RNA in situ) PMID:21267068
- Myo18a: (TS23, RNA in situ) PMID:21267068
- Pla2g7: (TS23, RNA in situ) PMID:21267068
- Clasp2: (TS23, RNA in situ) PMID:21267068
- Ap3m2: (TS23, RNA in situ) PMID:21267068
- Parp6 (poly (ADP-ribose) polymerase family, member 6): (TS23, RNA in situ) PMID:21267068
- Limk2: (TS23, RNA in situ) PMID:21267068
- Rprm: (TS23, RNA in situ) PMID:21267068
- Pdzd4: (TS23, RNA in situ) PMID:21267068
- Atp6v0c: (TS23, RNA in situ) PMID:21267068
- Zfp14: (TS23, RNA in situ) PMID:21267068
- Ssbp2: (TS23, RNA in situ) PMID:21267068
- Casz1: (TS23, RNA in situ) PMID:21267068
- Uqcc1: (TS20, RNA in situ) PMID:11118897
- Vps9d1 (VPS9 domain containing 1): (TS23, RNA in situ) PMID:21267068
- Pisd-ps3: (TS23, RNA in situ) PMID:21267068
- Avl9: (TS23, RNA in situ) PMID:21267068
- Ckap5: (TS23, RNA in situ) PMID:21267068
- Zfp40: (TS21, RNA in situ) PMID:8432396
- Ttc41 (tetratricopeptide repeat domain 41): (TS23, RNA in situ) PMID:21267068
- Tbc1d19 (TBC1 domain family, member 19): (TS23, RNA in situ) PMID:21267068
- Riok3: (TS23, RNA in situ) PMID:21267068
- Rimklb: (TS23, RNA in situ) PMID:21267068
- Patz1 (POZ (BTB) and AT hook containing zinc finger 1): (TS23, RNA in situ) PMID:21267068
- Zcchc7: (TS23, RNA in situ) PMID:21267068
- Draxin: (TS23, RNA in situ) PMID:21267068
- Hars1: (TS23, RNA in situ) PMID:21267068
- Cd96: (TS23, RNA in situ) PMID:21267068
- Rgmb: (TS22, RNA in situ) PMID:15053976
- Abcb9: (TS23, RNA in situ) PMID:21267068
- Acat2: (TS23, RNA in situ) PMID:21267068
- Fam199x: (TS23, RNA in situ) PMID:21267068
- Ppp6r2: (TS23, RNA in situ) PMID:21267068
- Septin3: (TS23, RNA in situ) PMID:21267068
- Aqp2: (TS20, immunohistochemistry) PMID:11081612
- Ntng2: (TS23, RNA in situ) PMID:21267068
- Neurl3: (TS23, RNA in situ) PMID:21267068
- Pacs1 (phosphofurin acidic cluster sorting protein 1): (TS23, RNA in situ) PMID:21267068
- Agap1: (TS23, RNA in situ) PMID:21267068
- Atp6v0e2: (TS23, RNA in situ) PMID:21267068
- Ctse: (TS23, RNA in situ) PMID:21267068
- Pdcd2: (TS23, RNA in situ) PMID:21267068
- Them4: (TS23, RNA in situ) PMID:21267068
- Arhgap24: (TS23, RNA in situ) PMID:21267068
- Sgtb: (TS23, RNA in situ) PMID:21267068
- Gdf6: (TS23, RNA in situ) PMID:21267068
- S100a10: (TS23, RNA in situ) PMID:21267068
- Ncan: (TS23, RNA in situ) PMID:21267068
- Mir296: (TS23, RNA in situ) PMID:21267068
- Fgf13: (TS22, RNA in situ) PMID:9232594
- Add2: (TS23, RNA in situ) PMID:21267068
- Clcn6: (TS23, RNA in situ) PMID:21267068
- Mycbp2: (TS23, RNA in situ) PMID:21267068
- Parvb: (TS23, RNA in situ) PMID:21267068
- Sorl1: (TS24, RNA in situ) PMID:9510025
- Bambi (BMP and activin membrane-bound inhibitor): (TS23, RNA in situ) PMID:21267068
- 1810055G02Rik: (TS23, RNA in situ) PMID:21267068
- Gm2824: (TS23, RNA in situ) PMID:21267068
- Lmo3: (TS22, RNA in situ) PMID:16597514; (TS25, RNA in situ) PMID:16597514; 2 more
- Dync1i1: (TS23, RNA in situ) PMID:21267068
- Epha5 (Eph receptor A5): (TS23, RNA in situ) PMID:21267068
- Hectd4: (TS23, RNA in situ) PMID:21267068
- Trpv2: (TS23, RNA in situ) PMID:21267068
- Tex2: (TS23, RNA in situ) PMID:21267068
- Klhl5: (TS23, RNA in situ) PMID:21267068
- Morn4: (TS23, RNA in situ) PMID:21267068
- Rtn4rl2: (TS21, RNA in situ) PMID:14664809; (TS23, RNA in situ) PMID:21267068
- Letmd1: (TS23, RNA in situ) PMID:21267068
- Hpcal1: (TS23, RNA in situ) PMID:21267068
- Nckap1: (TS23, RNA in situ) PMID:21267068
- Cfap90: (TS23, RNA in situ) PMID:21267068
- Relch: (TS23, RNA in situ) PMID:21267068
- Sort1: (TS26, RNA in situ) PMID:10064893
- Gpc1: (TS23, RNA in situ) PMID:21267068
- Tbc1d24: (TS23, RNA in situ) PMID:21267068
- Trim62: (TS23, RNA in situ) PMID:21267068
- Cyp2j6: (TS23, RNA in situ) PMID:21267068
- Rhebl1: (TS23, RNA in situ) PMID:21267068
- Emb: (TS23, RNA in situ) PMID:21267068
- Mtmr9: (TS23, RNA in situ) PMID:21267068
- Prxl2a: (TS23, RNA in situ) PMID:21267068
- Arl8a: (TS23, RNA in situ) PMID:21267068
- Thrb: (TS23, RNA in situ) PMID:21267068
- Rb1cc1: (TS23, RNA in situ) PMID:21267068
- Irx3 (Iroquois related homeobox 3): (TS20, RNA in situ) PMID:11520674
- Lrrn2: (TS23, RNA in situ) PMID:21267068
- Rtl8b: (TS23, RNA in situ) PMID:21267068
- Osbpl8: (TS23, RNA in situ) PMID:21267068
- Akap11: (TS23, RNA in situ) PMID:21267068
- Mir194-2: (TS27, RNA in situ) PMID:28941704; (TS23, RNA in situ) PMID:28941704; 1 more
- Pde4dip: (TS23, RNA in situ) PMID:21267068
- Iglon5: (TS23, RNA in situ) PMID:21267068
- Ppp1r1c: (TS21, RNA in situ) PMID:16139508; (TS23, RNA in situ) PMID:21267068
- Tpgs2: (TS23, RNA in situ) PMID:21267068
- Dnajb5: (TS23, RNA in situ) PMID:21267068
- Slc25a39: (TS23, RNA in situ) PMID:21267068
- Cxadr: (TS23, RNA in situ) PMID:21267068
- Sh3glb2: (TS23, RNA in situ) PMID:21267068
- Ntmt1: (TS20, RNA in situ) PMID:39349721
- Fcho1: (TS23, RNA in situ) PMID:21267068
- Cbln2: (TS23, RNA in situ) PMID:21267068
- Crtac1: (TS23, RNA in situ) PMID:21267068
- Galnt9 (polypeptide N-acetylgalactosaminyltransferase 9): (TS23, RNA in situ) PMID:21267068
- Fhod1: (TS23, RNA in situ) PMID:21267068
- Celf4: (TS23, RNA in situ) PMID:21267068
- 9330159F19Rik: (TS23, RNA in situ) PMID:21267068
- Mad2l2: (TS23, RNA in situ) PMID:21267068
- Pcyt1b: (TS23, RNA in situ) PMID:21267068
- Dcx: (TS23, RNA in situ) PMID:21267068
- Pcdha7 (protocadherin alpha 7): (TS23, RNA in situ) PMID:21267068
- Apex1 (apurinic/apyrimidinic endonuclease 1): (TS23, RNA in situ) PMID:21267068
- Srebf1 (sterol regulatory element binding transcription factor 1): (TS23, RNA in situ) PMID:21267068
- Shisa7: (TS23, RNA in situ) PMID:21267068
- Ate1: (TS23, RNA in situ) PMID:21267068
- Hs6st1: (TS23, RNA in situ) PMID:21267068
- Mgat4b: (TS23, RNA in situ) PMID:21267068
- Zfp870: (TS23, RNA in situ) PMID:21267068
- Fgf10 (fibroblast growth factor 10): (TS20, RNA in situ) PMID:16806848
- Fam89b: (TS23, RNA in situ) PMID:21267068
- Ly6h: (TS23, RNA in situ) PMID:21267068
- Pmp22: (TS26, RNA in situ) PMID:8847735
- Pacs2: (TS23, RNA in situ) PMID:21267068
- Oprm1: (TS21, RNA in situ) PMID:9502813; (TS20, RNA in situ) PMID:9502813
- Ube2e1: (TS23, RNA in situ) PMID:21267068
- Fgd4: (TS23, RNA in situ) PMID:21267068
- Trp53i11: (TS23, RNA in situ) PMID:21267068
- Galnt14: (TS23, RNA in situ) PMID:21267068
- Samd7: (TS23, RNA in situ) PMID:21267068
- Klf7 (Kruppel-like transcription factor 7 (ubiquitous)): (TS23, RNA in situ) PMID:21267068
- Irx2: (TS20, RNA in situ) PMID:11520674; (TS21, RNA in situ) PMID:15253936
- Cacng5: (TS23, RNA in situ) PMID:21267068
- Prr15l: (TS23, RNA in situ) PMID:21267068
- Mapk11: (TS23, RNA in situ) PMID:21267068
- Map2: (TS23, RNA in situ) PMID:21267068
- Srp14: (TS23, RNA in situ) PMID:21267068
- Hmx1: (TS22, RNA in situ) PMID:11091080
- Kcna6: (TS23, RNA in situ) PMID:21267068
- Flywch1 (FLYWCH-type zinc finger 1): (TS23, RNA in situ) PMID:21267068
- Gdpd5: (TS23, RNA in situ) PMID:21267068
- Coxfa4: (TS23, RNA in situ) PMID:21267068
- Tgif2: (TS20, RNA in situ) PMID:15749073; (TS23, RNA in situ) PMID:15749073
- Trio: (TS23, RNA in situ) PMID:21267068
- Septin5: (TS23, RNA in situ) PMID:10940632
- Acvr2b: (TS23, RNA in situ) PMID:21267068
- Krt2: (TS23, RNA in situ) PMID:21267068
- Gdap2: (TS23, RNA in situ) PMID:21267068
- Trrap: (TS23, RNA in situ) PMID:21267068
- Abtb1: (TS23, RNA in situ) PMID:21267068
- Ric8a: (TS23, RNA in situ) PMID:21267068; (TS20, knock-in reporter) PMID:12971991
- Slc25a22: (TS23, RNA in situ) PMID:21267068
- Olig2: (TS20, RNA in situ) PMID:25778822; (TS22, RNA in situ) PMID:25778822; 1 more
- Rapgef6: (TS23, RNA in situ) PMID:21267068
- Vti1b: (TS24, immunohistochemistry) PMID:21262811; (TS26, immunohistochemistry) PMID:21262811; 2 more
- Fhod3: (TS23, RNA in situ) PMID:21267068
- Olig3: (TS24, RNA in situ) PMID:25778822; (TS23, RNA in situ) PMID:25778822; 3 more
- Strip1: (TS23, RNA in situ) PMID:21267068
- Map1b: (TS23, RNA in situ) PMID:21267068
- Rxrg: (TS23, RNA in situ) PMID:21267068; (TS22, RNA in situ) PMID:9682978
- Mapk8ip1: (TS23, RNA in situ) PMID:21267068
- Cacna2d3: (TS23, RNA in situ) PMID:21267068
- Esyt1 (extended synaptotagmin-like protein 1): (TS23, RNA in situ) PMID:21267068
- Gdi1: (TS24, RNA in situ) PMID:7543319; (TS23, RNA in situ) PMID:21267068

Further genes annotated to more specific terms (139):
- Aldh1a3 (aldehyde dehydrogenase family 1, subfamily A3)
- Ascl1 (achaete-scute family bHLH transcription factor 1)
- Atp6v1c1 (ATPase, H+ transporting, lysosomal V1 subunit C1)
- Atp6v1e1 (ATPase, H+ transporting, lysosomal V1 subunit E1)
- Bax (BCL2-associated X protein)
- Bcl2 (B cell leukemia/lymphoma 2)
- Bcl2l1 (BCL2-like 1)
- Blk (Blk proto-oncogene, Src family tyrosine kinase)
- Bmp4 (bone morphogenetic protein 4)
- Bmpr1b (bone morphogenetic protein receptor, type 1B)
- Ca11 (carbonic anhydrase 11)
- Ca12 (carbonic anhydrase 12)
- Ca14 (carbonic anhydrase 14)
- Calb1 (calbindin 1)
- Calb2 (calbindin 2)
- Casp3 (caspase 3)
- Ccdc50 (coiled-coil domain containing 50)
- Clrn1 (clarin 1)
- Cpd (carboxypeptidase D)
- Csdc2 (cold shock domain containing C2, RNA binding)
- Cwc27 (CWC27 spliceosome-associated protein)
- Cyp17a1 (cytochrome P450, family 17, subfamily a, polypeptide 1)
- Dio3 (deiodinase, iodothyronine type III)
- Dpysl2 (dihydropyrimidinase-like 2)
- Dst (dystonin)
- Esrrb (estrogen related receptor, beta)
- Ezh2 (enhancer of zeste 2 polycomb repressive complex 2 subunit)
- Fzd3 (frizzled class receptor 3)
- Gab1 (growth factor receptor bound protein 2-associated protein 1)
- Gata3un (Gata3 upstream neighbor)
- Gjb1 (gap junction protein, beta 1)
- Gjb3 (gap junction protein, beta 3)
- Gpr151 (G protein-coupled receptor 151)
- Grap (GRB2-related adaptor protein)
- Gria2 (glutamate receptor, ionotropic, AMPA2 (alpha 2))
- Gria3 (glutamate receptor, ionotropic, AMPA3 (alpha 3))
- Grin1 (glutamate receptor, ionotropic, NMDA1 (zeta 1))
- Gsk3b (glycogen synthase kinase 3 beta)
- Gtf2ird1 (general transcription factor II I repeat domain-containing 1)
- Hes5 (hes family bHLH transcription factor 5)
- Hmga2 (high mobility group AT-hook 2)
- Homer1 (homer scaffolding protein 1)
- Homer2 (homer scaffolding protein 2)
- Homer3 (homer scaffolding protein 3)
- Id2 (inhibitor of DNA binding 2)
- Id4 (inhibitor of DNA binding 4)
- Igdcc3 (immunoglobulin superfamily, DCC subclass, member 3)
- Igf1r (insulin-like growth factor I receptor)
- Kcnj10 (potassium inwardly-rectifying channel, subfamily J, member 10)
- Kcnq4 (potassium voltage-gated channel, subfamily Q, member 4)
- Kctd12 (potassium channel tetramerisation domain containing 12)
- Kirrel1 (kirre like nephrin family adhesion molecule 1)
- Kirrel3 (kirre like nephrin family adhesion molecule 3)
- Larp1 (La ribonucleoprotein 1, translational regulator)
- Lin28a (lin-28 homolog A)
- Lmo4 (LIM domain only 4)
- Lmtk3 (lemur tyrosine kinase 3)
- Lrig2 (leucine-rich repeats and immunoglobulin-like domains 2)
- Malat1 (metastasis associated lung adenocarcinoma transcript 1 (non-coding RNA))
- Map1lc3b (microtubule-associated protein 1 light chain 3 beta)
- Map6 (microtubule-associated protein 6)
- Meg3 (maternally expressed 3)
- Meis2 (Meis homeobox 2)
- Mettl13 (methyltransferase 13, eEF1A lysine and N-terminal methyltransferase)
- Minar2 (membrane integral NOTCH2 associated receptor 2)
- Mir140 (microRNA 140)
- Mir15a (microRNA 15a)
- Mir376a (microRNA 376a)
- Mir376b (microRNA 376b)
- Mir429 (microRNA 429)
- Mir6715 (microRNA 6715)
- Mirc35hg (microRNA cluster 35, host gene)
- Mkks (McKusick-Kaufman syndrome)
- Mycn (Mycn proto-oncogene, bHLH transcription factor)
- Myo7a (myosin VIIA)
- Nefh (neurofilament, heavy polypeptide)
- Neurog1 (neurogenin 1)
- Nr3c1 (nuclear receptor subfamily 3, group C, member 1)
- Nrcam (neuronal cell adhesion molecule)
- Ntf3 (neurotrophin 3)
- Panx2 (pannexin 2)
- Pcgf1 (polycomb group ring finger 1)
- Pcp4 (Purkinje cell protein 4)
- Plagl1 (pleiomorphic adenoma gene-like 1)
- Plekha5 (pleckstrin homology domain containing A5)
- Plxna1 (plexin A1)
- Plxna4 (plexin A4)
- Prox1 (prospero homeobox 1)
- Prpf18 (pre-mRNA processing factor 18)
- Prph (peripherin)
- Prps1 (phosphoribosyl pyrophosphate synthetase 1)
- Pxn (paxillin)
- Rara (retinoic acid receptor, alpha)
- Rarg (retinoic acid receptor, gamma)
- Rbck1 (RanBP-type and C3HC4-type zinc finger containing 1)
- Rbfox3 (RNA binding protein, fox-1 homolog (C. elegans) 3)
- Rfx5 (regulatory factor X, 5 (influences HLA class II expression))
- Rlig1 (RNA 5'-phosphate and 3'-OH ligase 1)
- Ror1 (receptor tyrosine kinase-like orphan receptor 1)
- Sestd1 (SEC14 and spectrin domains 1)
- Sfrp1 (secreted frizzled-related protein 1)
- Sharpin (SHANK-associated RH domain interacting protein)
- Shox2 (SHOX homeobox 2)
- Shroom2 (shroom family member 2)
- Six1 (sine oculis-related homeobox 1)
- Skor1 (SKI family transcriptional corepressor 1)
- Slc16a2 (solute carrier family 16 (monocarboxylic acid transporters), member 2)
- Slc16a7 (solute carrier family 16 (monocarboxylic acid transporters), member 7)
- Slc17a8 (solute carrier family 17 (sodium-dependent inorganic phosphate cotransporter), member 8)
- Slc4a10 (solute carrier family 4, sodium bicarbonate cotransporter-like, member 10)
- Slc7a14 (solute carrier family 7 (cationic amino acid transporter, y+ system), member 14)
- Slc7a5 (solute carrier family 7 (cationic amino acid transporter, y+ system), member 5)
- Slitrk6 (SLIT and NTRK-like family, member 6)
- Smarcc2 (SWI/SNF related BAF chromatin remodeling complex subunit C2)
- Sobp (sine oculis binding protein)
- Sptbn2 (spectrin beta, non-erythrocytic 2)
- Srrm4 (serine/arginine repetitive matrix 4)
- Sstr1 (somatostatin receptor 1)
- Sstr2 (somatostatin receptor 2)
- Sstr3 (somatostatin receptor 3)
- Sstr4 (somatostatin receptor 4)
- Sstr5 (somatostatin receptor 5)
- Stmn3 (stathmin-like 3)
- Sts (steroid sulfatase)
- Sulf1 (sulfatase 1)
- Sulf2 (sulfatase 2)
- Tes (testin LIM domain protein)
- Tff3 (trefoil factor 3, intestinal)
- Tmeff1 (transmembrane protein with EGF-like and two follistatin-like domains 1)
- Tmeff2 (transmembrane protein with EGF-like and two follistatin-like domains 2)
- Tmprss3 (transmembrane protease, serine 3)
- Trim24 (tripartite motif-containing 24)
- Trpc3 (transient receptor potential cation channel, subfamily C, member 3)
- Tspan17 (tetraspanin 17)
- Tub (TUB bipartite transcription factor)
- Vangl2 (VANGL planar cell polarity 2)
- Vegfd (vascular endothelial growth factor D)
- Zc2hc1a (zinc finger, C2HC-type containing 1A)
- Zeb2 (zinc finger E-box binding homeobox 2)

Structure: vestibulo-cochlear ganglion
Identifier: EMAPA:17571
Parent terms: is a cranial ganglion
Child terms with annotated genes: cochlear ganglion (187); vestibular ganglion (86)
